Compound: PD139248
Species: Homo sapiens
Database: Probes & Drugs

Targets (4):
- CAVIN4 (caveolae associated protein 4): covalent
- MURE: covalent
- MURD: covalent
- MURB: covalent
